Organism: Xenopus laevis
Source: Gene Ontology annotations
Aspect: biological process
Evidence codes: ISS sequence or structural similarity

Genes annotated directly (2):
- bag6.S (BAG cochaperone 6 S homeolog): acts upstream of or within, ISS
- bag6.L (BAG cochaperone 6 L homeolog): acts upstream of or within, ISS

Further genes annotated to more specific terms (1):
atat1.S

GO term: internal peptidyl-lysine acetylation
The addition of an acetyl group to a non-terminal lysine residue in a protein.
Identifier: GO:0018393
Parent terms: is a internal protein amino acid acetylation; is a peptidyl-lysine acetylation
Child terms with annotated genes: alpha-tubulin acetylation (1)
